Organism: Rattus norvegicus
Source: Gene Ontology annotations
Aspect: molecular function
Evidence codes: ISO sequence orthology

Genes annotated directly (1):
- Klrc1 (killer cell lectin like receptor C1): enables, ISO

Further genes annotated to more specific terms (1):
- Klrd1 (killer cell lectin like receptor D1)

GO term: inhibitory MHC class Ib receptor activity
Combining with a MHC class Ib protein complex to mediate signaling that inhibits activation of a lymphocyte.
Identifier: GO:0062080
Parent terms: is a MHC class Ib receptor activity
Child terms with annotated genes: HLA-E specific inhibitory MHC class Ib receptor activity (2)
